Gene set: Human papillomavirus type 60 regulatory protein E2 (gene: E2)
Species: Homo sapiens
Database: Enrichr library Virus-Host PPI P-HIPSTer 2020
Set type: human proteins that interact, or are predicted to interact, with a virus or viral protein
Resource: http://phipster.org/

Genes (24):
ARHGEF4 ATM BAG3 BRCA1 BRD4 BRDT CDK2 CSNK2A1 CTNNB1 FN1 GRB2 HSP90AA1 LRRK2 SFN SRC STAT1 STAT3 TRIB3 YWHAB YWHAE YWHAG YWHAH YWHAQ YWHAZ
